Organism: Drosophila melanogaster
Source: Gene Ontology annotations
Aspect: biological process
Evidence codes: IBA biological aspect of ancestor

Genes annotated directly (1):
- sud1 (sudestada1): involved in, IBA

Further genes annotated to more specific terms (2):
JMJD4, HemK2

GO term: regulation of translational termination
Any process that modulates the frequency, rate or extent of translational termination.
Identifier: GO:0006449
Parent terms: is a regulation of translation; is a regulation of protein-containing complex disassembly
Regulates: regulates translational termination
Child terms with annotated genes: positive regulation of translational termination (2)
